# unidirectional circling

Organism: Mus musculus
Source: Mouse Genome Informatics, Mammalian Phenotype annotations of single-gene genotypes

circling behavior in one direction only, either clockwise or counterclockwise

Genes whose perturbation gives this phenotype (10):
- Btbd9 (BTB domain containing 9): Btbd9<Gt(RRE078)Byg>/Btbd9<Gt(RRE078)Byg> PMID:22678064
- Kcne1 (potassium voltage-gated channel, Isk-related subfamily, member 1): Kcne1<tm1Sfh>/Kcne1<tm1Sfh> PMID:15243133
- Chn1 (chimerin 1): Chn1<tm1.1Abet>/Chn1<tm1.1Abet> PMID:17785182
- Tshr (thyroid stimulating hormone receptor): Tshr<hyt>/Tshr<hyt> PMID:11530227
- Gnao1 (guanine nucleotide binding protein, alpha O): Gnao1<tm1Lbi>/Gnao1<tm1Lbi> PMID:9501252
- Ftl1 (ferritin light polypeptide 1): Ftl1<tm1.1Ruvi>/Ftl1<tm1.1Ruvi> PMID:25629408
- Slc12a2 (solute carrier family 12, member 2): Slc12a2<tm1Bhk>/Slc12a2<tm1Bhk> PMID:10683373; Slc12a2<tm2Bhk>/Slc12a2<tm2Bhk> PMID:10683373
- Kcnma1 (potassium large conductance calcium-activated channel, subfamily M, alpha member 1): Kcnma1<tm1Rwa>/Kcnma1<tm1Rwa> PMID:15184377
- ckr (chakragati): ckr/ckr PMID:14709346
- Drd2 (dopamine receptor D2): Drd2<tm1(IL2RA)Koba>/Drd2<+> PMID:14534241

Identifier: MP:0001396
Parent terms: is a circling
